Organism: Homo sapiens
Source: miEAA, miRTarBase mature

microRNAs (2):
- hsa-miR-377-3p
- hsa-miR-544a

microRNA set: DUSP26
